nose
Caenorhabditis elegans, Alliance of Genome Resources curated wild-type expression

The extreme anterior portion of the body.

Identifier: WBbt:0008426
Parent terms: is a body region

Genes expressed here (1):
- tsp-14 (Tetraspanin-14): (Nematoda Life Stage, expression assay) PMID:31988138
